Pathway: Imipramine Action Pathway
Species: Homo sapiens
Database: SMPDB, Enrichment Map gene sets
Identifier: SMP0000422

Genes (34):
- ATP1B3 (ATPase Na+/K+ transporting subunit beta 3)
- CACNB1 (calcium voltage-gated channel auxiliary subunit beta 1)
- GRIN3A (glutamate ionotropic receptor NMDA type subunit 3A)
- CHRNB2 (cholinergic receptor nicotinic beta 2 subunit)
- ATP1B1 (ATPase Na+/K+ transporting subunit beta 1)
- POMC (proopiomelanocortin)
- SLC6A3 (solute carrier family 6 member 3)
- PCSK2 (proprotein convertase subtilisin/kexin type 2)
- ATP1B4 (ATPase Na+/K+ transporting family member beta 4)
- OPRM1 (opioid receptor mu 1)
- CHRNA4 (cholinergic receptor nicotinic alpha 4 subunit)
- SCN10A (sodium voltage-gated channel alpha subunit 10)
- SCN1B (sodium voltage-gated channel beta subunit 1)
- ADRA1A (adrenoceptor alpha 1A)
- ATP1A3 (ATPase Na+/K+ transporting subunit alpha 3)
- ATP1A2 (ATPase Na+/K+ transporting subunit alpha 2)
- ATP1A4 (ATPase Na+/K+ transporting subunit alpha 4)
- CACNA1A (calcium voltage-gated channel subunit alpha1 A)
- SLC6A4 (solute carrier family 6 member 4)
- KCNIP2 (potassium voltage-gated channel interacting protein 2)
- GRIN2A (glutamate ionotropic receptor NMDA type subunit 2A)
- CYP1A2 (cytochrome P450 family 1 subfamily A member 2)
- HTR1A (5-hydroxytryptamine receptor 1A)
- ATP1B2 (ATPase Na+/K+ transporting subunit beta 2)
- CYP2D6 (cytochrome P450 family 2 subfamily D member 6 (gene/pseudogene))
- CYP2C19 (cytochrome P450 family 2 subfamily C member 19)
- CACNA2D2 (calcium voltage-gated channel auxiliary subunit alpha2delta 2)
- FXYD2 (FXYD domain containing ion transport regulator 2)
- ATP1A1 (ATPase Na+/K+ transporting subunit alpha 1)
- KCND2 (potassium voltage-gated channel subfamily D member 2)
- SLC6A2 (solute carrier family 6 member 2)
- DRD1 (dopamine receptor D1)
- GRIN1 (glutamate ionotropic receptor NMDA type subunit 1)
- CYP3A4 (cytochrome P450 family 3 subfamily A member 4)
